microRNA set: CHRNE
Species: Homo sapiens
Database: miEAA, miRTarBase mature

microRNAs (9):
hsa-miR-1233-3p, hsa-miR-4270, hsa-miR-4441, hsa-miR-4639-3p, hsa-miR-4687-5p, hsa-miR-4732-5p, hsa-miR-6754-5p, hsa-miR-6794-3p, hsa-miR-6827-5p
